Organism: Caenorhabditis elegans
Source: WormEnrichr library Coexpression Predicted GO Biological Process 2018
Set type: genes predicted for the term from their co-expression with genes already linked to it

Genes (83):
act-2, ani-1, ari-1.2, bub-3, bud-31, capg-2, cdk-1, cdl-1, ced-9, crn-1, ctf-4, ctr-9, cyb-1, cyk-4, ddx-17, dpl-1, dpy-28, dsh-2, efl-1, ergo-1, eri-5, fzy-1, hcf-1, hcp-6, hel-1,
hsr-9, icp-1, isw-1, kle-2, let-418, lex-1, lin-35, lin-53, lin-65, mcd-1, mcm-10, mcm-4, mcm-7, mes-4, mig-14, mis-12, mlh-1, mrg-1, nasp-2, ndc-80, npp-10, npp-21, npp-5, npp-8, nrde-3,
pbrm-1, pcn-1, phf-10, pig-1, plk-1, pola-1, pole-1, prp-19, prp-8, ran-1, rfc-3, rnp-5, rnr-1, rpa-1, rpa-2, sdc-1, sftb-1, skp-1, srrt-1, swsn-2.2, syf-3, T19H12.2, tba-1, tba-2, tim-1,
tlk-1, top-1, top-2, ubr-5, ung-1, wdr-5.1, xpo-1, zen-4

Set: positive regulation of transcription elongation from RNA polymerase II promoter (GO:0032968)
